GO term: TOR signaling
Species: Aspergillus nidulans FGSC A4
Database: Gene Ontology annotations
Description: The series of molecular signals mediated by TOR (Target of rapamycin) proteins, members of the phosphoinositide (PI) 3-kinase related kinase (PIKK) family that act as serine/threonine kinases in response to nutrient availability or growth factors.
Identifier: GO:0031929
Synonyms: target of rapamycin signaling pathway; target of rapamycin signalling pathway; TOR signal transduction; TOR signaling pathway; TOR signalling pathway
Parent terms: is a intracellular signal transduction
Child terms with annotated genes: TORC1 signaling (3); TORC2 signaling (4)
Aspect: biological process
Evidence codes: IBA biological aspect of ancestor; IEA electronic annotation; IMP mutant phenotype

Genes annotated directly (8):
- ANIA_01335 (WD40 repeat domain-containing protein): involved in, IBA; IEA
- ANIA_00120 (protein tapA): involved in, IBA
- ANIA_04639 (ubiquitin-binding TORC1 subunit KOG1): involved in, IBA; IEA
- ANIA_08282 (WD repeat protein): involved in, IBA; IEA
- ANIA_10756 (TORC2 complex subunit TSC11): involved in, IEA
- fprA: acts upstream of or within, IMP PMID:16151253
- ANIA_05814 (protein jipA): involved in, IBA | acts upstream of or within, IMP PMID:16151253
- tor (phosphatidylinositol kinase-related protein kinase torA): acts upstream of or within, IMP PMID:16151253

Further genes annotated to more specific terms (3):
ANIA_04980, ANIA_06304, ANIA_10853
